ApoG2
Homo sapiens, Probes & Drugs

Targets (5):
- BCL2 (BCL2 apoptosis regulator): biochemical pActivity 6.6
- BCL2A1 (BCL2 related protein A1): biochemical pActivity 5.66
- BCL2L1 (BCL2 like 1): biochemical pActivity 6.18
- BID (BH3 interacting domain death agonist): biochemical pActivity 7.6
- MCL1 (MCL1 apoptosis regulator, BCL2 family member): biochemical pActivity 6.32
